Organism: Rattus norvegicus
Source: MSigDB C2, Enrichment Map gene sets
Note: members projected from human orthologs

Genes (10):
- Itgam (integrin subunit alpha M)
- Cd44 (CD44 molecule)
- Itga4 (integrin subunit alpha 4)
- Sele (selectin E)
- Icam1 (intercellular adhesion molecule 1)
- Sell (selectin L)
- Itgb1 (integrin subunit beta 1)
- Itgal (integrin subunit alpha L)
- Selp (selectin P)
- Itgb2 (integrin subunit beta 2)

Pathway: BIOCARTA_MONOCYTE_PATHWAY
